sulfate ion homeostasis
Arabidopsis thaliana, Gene Ontology annotations

Any process involved in the maintenance of an internal steady state of sulfate ions within an organism or cell.

Identifier: GO:0055063
Synonyms: sulfate homeostasis; sulphate ion homeostasis
Parent terms: is a inorganic ion homeostasis
Aspect: biological process
Evidence codes: IMP mutant phenotype

Genes annotated directly (2):
- PHR1: acts upstream of or within, IMP PMID:21261953
- SHM7 (serine hydroxymethyltransferase 7): acts upstream of or within, IMP PMID:27622452
